# mesenchyme of nephric duct of female

Organism: Mus musculus
Source: Alliance of Genome Resources curated wild-type expression
Aspect: anatomical structure

Genes expressed here (29):
- Tgm5 (transglutaminase 5): (TS21, RNA in situ)
- Lgals1 (lectin, galactose binding, soluble 1): (TS21, RNA in situ)
- S1pr3 (sphingosine-1-phosphate receptor 3): (TS21, RNA in situ)
- Tcn2 (transcobalamin 2): (TS21, RNA in situ)
- Ddr2 (discoidin domain receptor family, member 2): (TS21, RNA in situ)
- Wnt5a (WNT family member 5A): (TS21, RNA in situ)
- Slc3a1 (solute carrier family 3, member 1): (TS21, RNA in situ)
- Aldh1a2 (aldehyde dehydrogenase family 1, subfamily A2): (TS21, RNA in situ)
- Nr2f2 (nuclear receptor subfamily 2, group F, member 2): (TS21, RNA in situ); (TS20, immunohistochemistry) PMID:28818950
- Col3a1 (collagen, type III, alpha 1): (TS21, RNA in situ)
- Tshz3 (teashirt zinc finger family member 3): (TS21, RNA in situ)
- Nfib (nuclear factor I/B): (TS23, RNA in situ)
- Mybpc1 (myosin binding protein C, slow-type): (TS21, RNA in situ)
- Aff3 (AF4/FMR2 family, member 3): (TS21, RNA in situ)
- Prickle2 (prickle planar cell polarity protein 2): (TS21, RNA in situ)
- Nphp1 (nephronophthisis 1 (juvenile) homolog (human)): (TS21, RNA in situ)
- Tgfbi (transforming growth factor, beta induced): (TS21, RNA in situ)
- Gli1 (GLI-Kruppel family member GLI1): (TS23, RNA in situ) PMID:33530552
- Smoc2 (SPARC related modular calcium binding 2): (TS21, RNA in situ)
- Ptch1 (patched 1): (TS23, RNA in situ) PMID:33530552
- Pid1 (phosphotyrosine interaction domain containing 1): (TS21, RNA in situ)
- Macrod2 (mono-ADP ribosylhydrolase 2): (TS21, RNA in situ)
- Meis1 (Meis homeobox 1): (TS23, RNA in situ)
- Cdh11 (cadherin 11): (TS21, RNA in situ)
- Col23a1 (collagen, type XXIII, alpha 1): (TS21, RNA in situ)
- Wt1 (WT1 transcription factor): (TS20, immunohistochemistry) PMID:28818950
- Sema5a (sema domain, seven thrombospondin repeats (type 1 and type 1-like), transmembrane domain (TM) and short cytoplasmic domain, (semaphorin) 5A): (TS21, RNA in situ)
- Olfml3 (olfactomedin-like 3): (TS21, RNA in situ)
- Myl9 (myosin, light polypeptide 9, regulatory): (TS23, RNA in situ)

Identifier: EMAPA:28953
Parent terms: is a female reproductive system mesenchyme; part of nephric duct of female
